Organism: Mus musculus
Source: MSigDB 2026.2.Mm, GO biological process

Members (20):
Cbr1, Cyp4f14, Cyp4a32, Lypla2, Cyp4a29, Cyp4a30b, Cyp4a31, Dpep1, Hpgd, Cyp4a12a, Cyp4a12b, Cbr1b, Cyp4a14, Dpep2, Cyp4f40, Cyp4a10, Ptgr1, Cyp4f15, Abhd16a, Cyp4f18

Set: GOBP_ICOSANOID_CATABOLIC_PROCESS
icosanoid catabolic process
Exact source: GO:1901523
